PMC8438179-DataSheet2.xlsx-WFA Up Neuro-COVIDvs IIH TcMeta-Unnamed 1
Homo sapiens, Enrichr library Rummagene signatures

Study: PMC8438179
Set type: gene sets mined from supplementary tables of open-access papers
Resource: https://rummagene.com/

Labelled up (18):
- MT1X (metallothionein 1X)
- MT2A (metallothionein 2A)
- FLOT1 (flotillin 1)
- PAFAH1B3 (platelet activating factor acetylhydrolase 1b catalytic subunit 3)
- EDF1 (endothelial differentiation related factor 1)
- CBR1 (carbonyl reductase 1)
- ATP6V1F (ATPase H+ transporting V1 subunit F)
- GSTP1 (glutathione S-transferase pi 1)
- CST7 (cystatin F)
- BCL2 (BCL2 apoptosis regulator)
- HLA-DQB2 (major histocompatibility complex, class II, DQ beta 2)
- ACP1 (acid phosphatase 1)
- S100A10 (S100 calcium binding protein A10)
- TSPO (translocator protein)
- PPIB (peptidylprolyl isomerase B)
- FDX1 (ferredoxin 1)
- HLA-DQB1 (major histocompatibility complex, class II, DQ beta 1)
- LEPROTL1 (leptin receptor overlapping transcript like 1)
